# UGAGCGA

Organism: Homo sapiens
Source: miEAA, miRBase Seed family mature

microRNAs (1):
- hsa-miR-5708
